Organism: Homo sapiens
Source: Harmonizome dataset Reactome Pathways 2014
Set type: pathway

Genes (54):
IGLV3-12, C1QC, C1S, GZMM, IGLV4-3, IGHG1, IGLV8-61, C1QA, IGLV4-60, MASP1, IGLV2-23, IGLV5-37, FCN1, CFB, IGLV3-25, C2, C4A, IGLV3-22, IGLC6, IGLV3-16, IGLV10-54, IGLV1-40, IGLV1-36, MASP2, IGLV2-18,
C1R, IGLV4-69, C1QB, IGLC2, MBL2, IGHV7-81, C3, IGHG3, IGHG4, FCN2, IGLC1, IGKV4-1, FCN3, IGLV7-43, IGLV1-44, CRP, IGLV5-45, IGLC3, IGKC, IGLV3-27, IGLV11-55, IGHG2, C4B, IGLV7-46, IGLC7,
IGLV2-11, IGLV2-33, CFD, IGKV1-5

Gene list: Initial triggering of complement
Link: http://www.reactome.org/PathwayBrowser/#/R-HSA-166663
